# Aplasia cutis congenita

Organism: Homo sapiens
Source: Enrichr library Rare Diseases AutoRIF ARCHS4 Predictions
Set type: genes associated with a disease
Resource: https://amp.pharm.mssm.edu/geneshot/

Genes (200):
SBSN, TNS4, PXN, GJB2, HDLBP, MAPKAPK2, IFFO2, CNOT12, MYH9, BCL9L, PGLYRP4, ABCA12, LIMK2, PI3, SERPINB5, PNLIPRP3, PLXNA1, ITGA2, AQP3, CERS3, IGFL3, WDR1, INF2, MYO1B, RARG,
LAD1, ABCC1, IL36RN, BLTP2, PERP, ZDHHC5, SUPT6H, SEMA3F, KRT14, PPL, SACK1G, COL17A1, CLDN1, PPARD, LAMB3, ALS2CL, ISY1-RAB43, FGFBP1, DSC3, RPS6KA4, GANAB, INTS1, ITGA6, CAST, AKT1,
GRHL3, WFDC5, SBNO2, PHRF1, EHD4, NDRG1, TMEM63B, MAP3K6, DSP, KRT16, KRTDAP, DNM2, KLK7, CDH3, KCTD11, ADGRF4, PLEKHM2, CAPNS2, ANKRD52, DSC2, MICALL1, GIPC1, ALOX12B, S100A14, LGALS7B,
SHC1, ZNF750, SEC16A, KRT6A, ITPR3, SLK, MYO1E, NDST1, TACSTD2, PGLYRP3, CEP170B, CALML3, TRIM29, TGM1, ITPKC, C22orf23, GPR107, SEC61A1, FERMT1, CDC42BPB, HAS3, CWH43, PIEZO1, TRIP12, AHNAK2,
MINK1, LAMP1, LYPD3, ERF, PKP3, SH3PXD2A, SFN, SBF1, LRP10, JUP, JAG2, ACTN4, GJB5, ITGB6, TP63, GJB6, ADAM15, ITGA3, PTHLH, SACK1H, TINAGL1, MYO1C, FAM120A, KLF5, IL20RB,
C1orf116, TRIM25, SPRR2E, SLC7A1, SACK1B, CPA4, GCN1, SZRD1, CAPN1, SEMA4B, MOGS, BNC1, DUOXA1, DUSP7, KDM5C, EIF4G1, KRT6B, IRF6, STK24, TJP2, CLCA2, UPF1, SLC9A1, TRAF7, MYOF,
CLTB, IVL, SERPINB13, KRT6C, LGALS7, MMP10, KRT17, TRAPPC10, GJB3, SNX33, PKP1, DSG3, RAB35, TMBIM1, NIBAN2, HR, FAT2, PLCH2, ALOXE3, CHPF2, TAOK2, ACTN1, DMKN, ANXA8L1, NECTIN1,
SEPTIN9, SCAF1, SERINC2, CTNND1, FLNB, NACC1, NFE2L1, KRT5, KLK5, APH1A, KRT75, GPR87, PLXNB2, ITGB4, GJB4, FLII, LAMC2, TCF20, CDSN, SDC1, ANXA8, LAMA3, NOP9, CRYBG1, SPRR1B
